Set: PEGINTERFERON ALFA-2B
Species: Homo sapiens
Database: Harmonizome dataset DGIdb Drug Targets 2026
Link: https://dgidb.org/results?searchType=drug&searchTerms=PEGINTERFERON ALFA-2B
Set type: drug
Association: protein-drug associations by data aggregation and curation
Measurement: association by data aggregation

Genes (31):
- HLA-DPA1 (major histocompatibility complex, class II, DP alpha 1)
- DNAAF9 (dynein axonemal assembly factor 9)
- TUT7 (terminal uridylyl transferase 7)
- CARD16 (caspase recruitment domain family member 16)
- OASL (2'-5'-oligoadenylate synthetase like)
- IFIT1 (interferon induced protein with tetratricopeptide repeats 1)
- KIR2DS2 (killer cell immunoglobulin like receptor, two Ig domains and short cytoplasmic tail 2)
- OAS1 (2'-5'-oligoadenylate synthetase 1)
- MICB (MHC class I polypeptide-related sequence B)
- CYP2R1 (cytochrome P450 family 2 subfamily R member 1)
- IL21R (interleukin 21 receptor)
- SOCS3 (suppressor of cytokine signaling 3)
- KLRK1 (killer cell lectin like receptor K1)
- SLC28A2 (solute carrier family 28 member 2)
- CXCL10 (C-X-C motif chemokine ligand 10)
- IL18 (interleukin 18)
- IFNAR1 (interferon alpha and beta receptor subunit 1)
- HLA-C (major histocompatibility complex, class I, C)
- IFNA2 (interferon alpha 2)
- SLC29A1 (solute carrier family 29 member 1 (Augustine blood group))
- CASP1 (caspase 1)
- IFNAR2 (interferon alpha and beta receptor subunit 2)
- CTLA4 (cytotoxic T-lymphocyte associated protein 4)
- HLA-A (major histocompatibility complex, class I, A)
- IL6 (interleukin 6)
- HLA-B (major histocompatibility complex, class I, B)
- IFNL3 (interferon lambda 3)
- SLC6A4 (solute carrier family 6 member 4)
- JAK2 (Janus kinase 2)
- EGFR (epidermal growth factor receptor)
- VDR (vitamin D receptor)
